Organism: Drosophila melanogaster
Source: FlyBase phenotype annotations (phenotypic class, or the anatomical structure affected)

Genes whose perturbation gives this phenotype (4):
- prd (paired): prd<6> PMID:28306126
- mtSSB (mitochondrial single stranded DNA-binding protein): mtSSB<S004613> PMID:11294889
- SkpA (SKP1-related A): SkpA<1> PMID:12730292
- hry (hairy): hry<25> PMID:28306126

Phenotype: larval midgut
